decreased urine potassium level
Mus musculus, Mouse Genome Informatics, Mammalian Phenotype annotations of single-gene genotypes

less than the normal amount of potassium in the urine

Identifier: MP:0005618
Synonyms: decreased potassium excretion; reduced potassium excretion; reduced urine potassium level
Parent terms: is a abnormal urine potassium level

Genes whose perturbation gives this phenotype (19):
- Adamts1 (ADAM metallopeptidase with thrombospondin type 1 motif 1): Adamts1<tm1Hku>/Adamts1<tm1Hku> PMID:10811842
- Adcy6 (adenylate cyclase 6): Adcy6<tm1Yich>/Adcy6<tm1Yich> PMID:20466003; Adcy6<tm2Yich>/Adcy6<tm2Yich> PMID:20466003
- Agt (angiotensinogen): Agt<tm1Afu>/Agt<tm1Afu> PMID:9507198
- Agtr1a (angiotensin II receptor, type 1a): Agtr1a<tm1Ecl>/Agtr1a<tm1Ecl> PMID:17607364
- Akr1b1 (aldo-keto reductase family 1 member B): Akr1b1<tm1Skc>/Akr1b1<tm1Skc> PMID:10913167
- Cln3 (CLN3 lysosomal/endosomal transmembrane protein, battenin): Cln3<tm1Blda>/Cln3<tm1Blda> PMID:20219947
- Col4a4 (collagen, type IV, alpha 4): Col4a4<m1H>/Col4a4<m1H> PMID:31892712
- cri (cribriform degeneration): cri/cri
- Cyp4a10 (cytochrome P450, family 4, subfamily a, polypeptide 10): Cyp4a10<tm1Jhc>/Cyp4a10<tm1Jhc> PMID:16691295
- Grn (granulin): Grn<tm1.1Aidi>/Grn<tm1.1Aidi> PMID:30271659
- Guca2b (guanylate cyclase activator 2b): Guca2b<tm1Lorz>/Guca2b<tm1Lorz> PMID:14561709
- Hsd11b2 (hydroxysteroid 11-beta dehydrogenase 2): Hsd11b2<tm1Yko>/Hsd11b2<tm1Yko> PMID:10074485
- Klhl3 (kelch-like 3): Klhl3<tm1.1Slin>/Klhl3<+> PMID:30148674; Klhl3<tm1.1Slin>/Klhl3<tm1.1Slin> PMID:30148674
- Scnn1g (sodium channel, nonvoltage-gated 1 gamma): Scnn1g<tm1Bhk>/Scnn1g<tm1Bhk> PMID:9788978
- Sctr (secretin receptor): Sctr<tm1Bkcc>/Sctr<tm1Bkcc> PMID:17283064
- Slc4a11 (solute carrier family 4, sodium bicarbonate transporter-like, member 11): Slc4a11<tm1.1Jrcy>/Slc4a11<tm1.1Jrcy> PMID:23942972
- Upk2 (uroplakin 2): Upk2<tm1Tsun>/Upk2<tm1Tsun> PMID:15611339
- Vav3 (vav guanine nucleotide exchange factor 3): Vav3<tm1Xrb>/Vav3<tm1Xrb> PMID:16767097
- Wnk4 (WNK lysine deficient protein kinase 4): Wnk4<tm1Suc>/Wnk4<+> PMID:17488636; Wnk4<em1Cjc>/Wnk4<em1Cjc> PMID:30765526
